microRNA set: GO0005746 mitochondrial respiratory chain
Species: Homo sapiens
Database: miEAA, miRWalk GO mature

microRNAs (29):
- hsa-let-7b-5p
- hsa-miR-100-5p
- hsa-miR-106b-5p
- hsa-miR-10a-5p
- hsa-miR-125a-5p
- hsa-miR-125b-5p
- hsa-miR-1296-5p
- hsa-miR-148b-3p
- hsa-miR-17-5p
- hsa-miR-183-5p
- hsa-miR-18a-5p
- hsa-miR-18b-5p
- hsa-miR-20a-5p
- hsa-miR-26b-5p
- hsa-miR-29b-3p
- hsa-miR-301b-3p
- hsa-miR-30c-5p
- hsa-miR-320b
- hsa-miR-324-3p
- hsa-miR-335-5p
- hsa-miR-34a-5p
- hsa-miR-423-3p
- hsa-miR-484
- hsa-miR-548b-3p
- hsa-miR-671-5p
- hsa-miR-877-3p
- hsa-miR-93-3p
- hsa-miR-93-5p
- hsa-miR-98-5p
